Organism: Arabidopsis thaliana
Source: Plant Cistrome DAP-seq (O'Malley et al. 2016)
Assay: DAP-seq on native, methylated leaf genomic DNA
Peaks: 222
Target rule: peak summit from 1,000 bp upstream to 200 bp downstream of the gene start

Genes with a peak near their start (105):
AT1G73740 AT1G22330 AT1G54775 AT5G39770 TT2 AT2G04940 AT3G58510 PROT2 OSB3 AT1G72060 LYM2 ALATS AT1G59910 PP2A-4 AT2G01023 EOL2 PMP22 AT5G63168 EMB3123 ACLA-1 AT4G01516 AT1G36970 AT3G41761 MYB3R2 AMR1
AT4G02370 AT2G23321 AT2G36440 EIL1 AT4G09120 AT4G00005 AT4G22030 AT5G04045 AT2G04046 AT4G04480 AT5G55600 FRS4 AT1G02965 AT4G15000 AT1G63740 AT5G51400 AT5G59990 TAF4B AT1G18810 AT1G14390 AT3G41979 WEE1 CYCB2;4 AT1G17640 AT5G41100
AT4G23970 chr31 AT2G08986 AT2G25920 AT1G70620 AT1G54440 WRKY30 AT4G35660 BZIP60 XLG3 AT1G06700 CYP81D4 CYP81D8 AT1G67270 AT1G12411 AT5G35740 AT1G29100 GSTU15 AT5G55610 AT1G10590 CRK11 CEJ1 AT1G66852 AT1G11925 AT1G23710
AT4G10220 PSK6 AT2G40020 CARA AT5G39865 WAKL4 AT1G53180 AT3G51915 AT3G27150 AMSH2 AT2G29995 AST56 AT1G51790 CHX9 BBX21 AT5G24040 AT2G40010 AT3G13594 AT2G01010 AT5G42530 MKS1 AT5G38210 AT3G58520 AT3G57700 RPS14
ABCB17 AT5G44910 AT1G31920 CYP72A14 AT5G22920

Regulon: WRKY59 binding targets
Family: WRKY
Product: WRKY DNA-binding protein 59
GEO sample: GSM1925726
